# Platelet sensitization by LDL

Organism: Homo sapiens
Source: Harmonizome dataset Reactome Pathways 2014
Set type: pathway

Genes (17):
PECAM1, PPP2R5D, PTPN11, APOB, FGR, MAPK14, PPP2CB, PPP2R5B, PPP2R1B, PPP2R5E, LRP8, PLA2G4A, PPP2CA, PPP2R5C, PPP2R5A, PPP2R1A, PTPN6

Link: http://www.reactome.org/PathwayBrowser/#/R-HSA-432142
